Structure: B.al
Species: Caenorhabditis elegans
Database: Alliance of Genome Resources curated wild-type expression
Description: post-embryonic cell of pedigree B.al
Identifier: WBbt:0007044
Parent terms: is a post-embryonic cell

Genes expressed here (2):
- lin-17 (Frizzled-4): (Nematoda Life Stage, in situ reporter) PMID:8804313
- lin-29 (C2H2-type domain-containing protein;Zinc finger transcription factor lin-29): (Nematoda Life Stage, immunohistochemistry) PMID:9986728
